Therapeutic Target Database, clinical trial target

Drugs by highest clinical status
Phase 3: ALXN2040; Lampalizumab
Phase 2: ACH-4471 (inhibitor); BCX-9930; Vemircopan; Vemircopan
Phase 1/2: Anti-Factor D
Phase 1: ALXN2080
Investigative: example 373 [WO2012093101] (inhibitor); HC3-1496 (modulator)

Function: Factor D cleaves factor B when the latter is complexed with factor C3b, activating the C3bbb complex, which then becomes the C3 convertase of the alternate pathway. Its function is homologous to that of C1s in the classical pathway.
EC number: EC 3.4.21.46
Class: Peptidase
Synonyms: Properdin factor D; PFD; DF; C3 convertase activator; Adipsin
Gene: CFD
Target: Complement factor D (CFD)
